Organism: Homo sapiens
Source: ENCODE eCLIP, as collected in the RBP Gene Set Collection v1.0
Content: genes whose RNA carries reproducible eCLIP peaks of the protein in the named cell line

Bound RNAs (76):
- ADGRG6 (adhesion G protein-coupled receptor G6)
- ANKRD28 (ankyrin repeat domain 28)
- ATP5IF1 (ATP synthase inhibitory factor subunit 1)
- ATP6AP1 (ATPase H+ transporting accessory protein 1)
- BCAR1 (BCAR1 scaffold protein, Cas family member)
- BCL2L1 (BCL2 like 1)
- BLTP3A (bridge-like lipid transfer protein family member 3A)
- C12orf42 (chromosome 12 open reading frame 42)
- CALR (calreticulin)
- CAMK2N1 (calcium/calmodulin dependent protein kinase II inhibitor 1)
- CMIP (c-Maf inducing protein)
- CNPY2 (canopy FGF signaling regulator 2)
- COL27A1 (collagen type XXVII alpha 1 chain)
- CPSF1 (cleavage and polyadenylation specific factor 1)
- CUL5 (cullin 5)
- CYTH3 (cytohesin 3)
- DOCK1 (dedicator of cytokinesis 1)
- ECI2 (enoyl-CoA delta isomerase 2)
- EEF1A1 (eukaryotic translation elongation factor 1 alpha 1)
- EEFSEC (eukaryotic elongation factor, selenocysteine-tRNA specific)
- ERF (ETS2 repressor factor)
- FNBP4 (formin binding protein 4)
- FTCDNL1 (formiminotransferase cyclodeaminase N-terminal like)
- GAS5 (growth arrest specific 5)
- HEXIM1 (HEXIM P-TEFb complex subunit 1)
- HYOU1 (hypoxia up-regulated 1)
- IGF2 (insulin like growth factor 2)
- INS-IGF2 (INS-IGF2 readthrough)
- KCNK4 (potassium two pore domain channel subfamily K member 4)
- KCNK4-CATSPERZ (KCNK4-CATSPERZ readthrough (NMD candidate))
- KCNQ1OT1 (KCNQ1 opposite strand/antisense transcript 1)
- KLHL13 (kelch like family member 13)
- LRRC59 (leucine rich repeat containing 59)
- MAN1A2 (mannosidase alpha class 1A member 2)
- MIR455 (microRNA 455)
- MSN (moesin)
- MZT2A (mitotic spindle organizing protein 2A)
- MZT2B (mitotic spindle organizing protein 2B)
- NEDD4L (NEDD4 like E3 ubiquitin protein ligase)
- NELL2 (neural EGFL like 2)
- NID1 (nidogen 1)
- NKD1 (NKD inhibitor of Wnt signaling pathway 1)
- NMT1 (N-myristoyltransferase 1)
- NPLOC4 (NPL4 homolog, ubiquitin recognition factor)
- OPA1 (OPA1 mitochondrial dynamin like GTPase)
- PCAT19 (prostate cancer associated transcript 19)
- PCNX3 (pecanex 3)
- PDPR2P (pyruvate dehydrogenase phosphatase regulatory subunit 2, pseudogene)
- PFKFB4 (6-phosphofructo-2-kinase/fructose-2,6-biphosphatase 4)
- PLEKHA8P1 (pleckstrin homology domain containing A8 pseudogene 1)
- PMS2P1 (PMS1 homolog 2, mismatch repair system component pseudogene 1)
- PPHLN1 (periphilin 1)
- PRNP (prion protein (Kanno blood group))
- PTP4A3 (protein tyrosine phosphatase 4A3)
- RELN (reelin)
- RNY3 (RNA, Ro60-associated Y3)
- RNY3P4 (RNY3 pseudogene 4)
- RNY4 (RNA, Ro60-associated Y4)
- RPS29 (ribosomal protein S29)
- RPS6 (ribosomal protein S6)
- SCRN1 (secernin 1)
- SKI (SKI proto-oncogene)
- SLC16A1 (solute carrier family 16 member 1)
- SLC16A3 (solute carrier family 16 member 3)
- SLC22A31 (solute carrier family 22 member 31)
- SLC26A5 (solute carrier family 26 member 5)
- SNHG29 (small nucleolar RNA host gene 29)
- SNORD3B-1 (small nucleolar RNA, C/D box 3B-1)
- TAF15 (TATA-box binding protein associated factor 15)
- TMOD3 (tropomodulin 3)
- TOPBP1 (DNA topoisomerase II binding protein 1)
- TTYH3 (tweety family member 3)
- UXS1 (UDP-glucuronate decarboxylase 1)
- VEGFA (vascular endothelial growth factor A)
- WIPF2 (WAS/WASL interacting protein family member 2)
- Y_RNA

RNA-binding protein and cell line: TROVE2 HepG2
